# sodium ion homeostasis (GO:0055078)

Organism: Drosophila melanogaster
Source: FlyEnrichr library GO Biological Process 2018
Set type: genes annotated to a Gene Ontology biological process

Genes (10):
Atpalpha CG11703 CG33310 CG5250 JYalpha Ncc69 NKCC nrv1 nrv2 nrv3
